CoA-transferase activity
Sus scrofa, Gene Ontology annotations

Catalysis of the transfer of a coenzyme A (CoA) group from one compound (donor) to another (acceptor).

Identifier: GO:0008410
Parent terms: is a transferase activity, transferring sulphur-containing groups
Child terms with annotated genes: succinyl-CoA:3-oxo-acid CoA-transferase activity (1); propionate CoA-transferase activity (1); succinate-hydroxymethylglutarate CoA-transferase activity (1)
Aspect: molecular function
Evidence codes: IEA electronic annotation

Genes annotated directly (2):
- A0A8W4FMW8: enables, IEA
- OXCT1 (3-oxoacid CoA-transferase 1): enables, IEA

Further genes annotated to more specific terms (2):
SUGCT, ACSM3
